# respiratory syncytial virus bronchiolitis

Organism: Homo sapiens
Source: Harmonizome dataset GAD Gene-Disease Associations
Set type: disease
Association: gene-disease associations curated from genetic association studies
Measurement: genetic association by data aggregation from genome-wide association and other genetic association studies

disease cluster belonging to disease group infection (Genetic Association Database)

Genes (13):
- TNF (tumor necrosis factor)
- ADAM33 (ADAM metallopeptidase domain 33)
- IFNA13 (interferon alpha 13)
- CCL5 (C-C motif chemokine ligand 5)
- TLR5 (toll like receptor 5)
- C3 (complement C3)
- NFKBIA (NFKB inhibitor alpha)
- IFNG (interferon gamma)
- TGFBR1 (transforming growth factor beta receptor 1)
- IL6 (interleukin 6)
- IFNAR2 (interferon alpha and beta receptor subunit 2)
- IL1RN (interleukin 1 receptor antagonist)
- IL27 (interleukin 27)
